STX12 (Homo sapiens): relations recorded in MSigDB transcription factor motif sets

STX12 has its expression controlled by AR; ELK1; HSF1; MAF; NRF1; PAX4; POU2F1; SP1; STAT1.